Organism: Saccharomyces cerevisiae S288C
Source: Saccharomyces Genome Database phenotype annotations

Genes whose perturbation gives this phenotype (1):
- OPT1 (oligopeptide transporter OPT1): overexpression, classical genetics PMID:16149917; overexpression, classical genetics, minimal medium PMID:21478822; overexpression, classical genetics, liquid medium, growth inhibited, and then resumed growth after a few hours, followed by massive death within 4 hour PMID:21478822

Phenotype: resistance to chemicals: decreased (glutathione)
Parent terms: is a resistance to chemicals: decreased
